Organism: Danio rerio
Source: ZFIN single-gene phenotypes, by affected structure or process
Aspect: zebrafish anatomy

Genes whose perturbation gives this phenotype (3):
- h3-3a (H3.3 histone A): (decreased amount) h3f3a<db1092/db1092> ZDB-PUB-201208-7
- leo1 (LEO1 component of Paf1/RNA polymerase II complex): (absent) leo1<la1186/la1186> ZDB-PUB-100302-4
- tfpi2 (tissue factor pathway inhibitor 2): (decreased amount) mi2001Tg + MO1-tfpi2 ZDB-PUB-130710-59

Further genes annotated to more specific terms (129):
- actr10 (actin related protein 10)
- adgrg1 (adhesion G protein-coupled receptor G1)
- aipl2
- apcdd1l (APC down-regulated 1 like)
- apobec2a (apolipoprotein B mRNA editing enzyme catalytic subunit 2a)
- apobec2b (apolipoprotein B mRNA editing enzyme catalytic subunit 2b)
- ascl1a (achaete-scute family bHLH transcription factor 1a)
- bace2 (beta-secretase 2)
- banp (BTG3 associated nuclear protein)
- bmp5 (bone morphogenetic protein 5)
- boc (BOC cell adhesion associated, oncogene regulated)
- cacnb2a (calcium voltage-gated channel auxiliary subunit beta 2a)
- cadm1a (cell adhesion molecule 1a)
- cadm1b (cell adhesion molecule 1b)
- cadm2b (cell adhesion molecule 2b)
- cadm4 (cell adhesion molecule 4)
- cd59a (CD59 molecule (CD59 blood group) a)
- cdhr1a (cadherin related family member 1a)
- cep290 (centrosomal protein 290)
- chd7 (chromodomain helicase DNA binding protein 7)
- cux2b (cut like homeobox 2b)
- dcaf8 (DDB1 and CUL4 associated factor 8)
- dctn1a (dynactin subunit 1a)
- dctn2 (dynactin subunit 2)
- dla (deltaA)
- dld (deltaD)
- dre-mir-216a (microRNA 216a-1)
- dync1h1 (dynein, cytoplasmic 1, heavy chain 1)
- ednrba (endothelin receptor type Ba)
- egr1 (early growth response 1)
- eif2b3 (eukaryotic translation initiation factor 2B subunit gamma)
- enpp2 (ectonucleotide pyrophosphatase/phosphodiesterase 2)
- epb41l5 (erythrocyte membrane protein band 4.1 like 5)
- epha4a (eph receptor A4a)
- epha4b (eph receptor A4b)
- erbb3b (erb-b2 receptor tyrosine kinase 3b)
- f8 (coagulation factor VIII, procoagulant component)
- fat1b (FAT atypical cadherin 1b)
- fbxw7 (F-box and WD repeat domain containing 7)
- gdf6a (growth differentiation factor 6a)
- gjb1b (gap junction protein beta 1b)
- gle1 (GLE1 RNA export mediator)
- gnl2 (G protein nucleolar 2)
- gpr17 (G protein-coupled receptor 17)
- hepacama
- hes4 (hes family bHLH transcription factor 4)
- hmgcs1 (3-hydroxy-3-methylglutaryl-CoA synthase 1 (soluble))
- icn2 (ictacalcin 2)
- id2a (inhibitor of DNA binding 2a)
- irx1a (iroquois homeobox 1a)
- itga5 (integrin subunit alpha 5)
- itga6b (integrin subunit alpha 6b)
- itgb1a (integrin subunit beta 1a)
- jag2b (jagged canonical Notch ligand 2b)
- kcnj13 (potassium inwardly rectifying channel subfamily J member 13)
- kifbp (kinesin family binding protein)
- kirrel1a (kirre like nephrin family adhesion molecule 1a)
- kmt2a (lysine methyltransferase 2A)
- lamb2 (laminin subunit beta 2)
- lamb4 (laminin subunit beta 4)
- lingo1b (leucine rich repeat and Ig domain containing 1b)
- lsm7 (LSM7 homolog, U6 small nuclear RNA and mRNA degradation associated)
- map1ab (microtubule-associated protein 1Ab)
- mir124-1 (microRNA 124-1)
- mmp14a (matrix metallopeptidase 14a (membrane-inserted))
- mmp2 (matrix metallopeptidase 2)
- mmp28 (matrix metallopeptidase 28)
- myo6b (myosin VIb)
- myrf (myelin regulatory factor)
- nav1b (neuron navigator 1b)
- nfasca (neurofascin homolog (chicken) a)
- nfat5b (nuclear factor of activated T cells 5b)
- nkx2.2a (NK2 homeobox 2a)
- notch1b (notch receptor 1b)
- notch3 (notch receptor 3)
- nphp1 (nephronophthisis 1)
- nphs1 (NPHS1 adhesion molecule, nephrin)
- nrg1 (neuregulin 1)
- olig2 (oligodendrocyte lineage transcription factor 2)
- pals2b (protein associated with LIN7 2, MAGUK p55 family member b)
- pard3ab (par-3 family cell polarity regulator alpha, b)
- park7 (parkinson protein 7)
- pax2a (paired box 2a)
- pde6c (phosphodiesterase 6C, cGMP-specific, cone, alpha prime)
- pdx1 (pancreatic and duodenal homeobox 1)
- pes1 (pescadillo ribosomal biogenesis factor 1)
- pgap3 (post-GPI attachment to proteins phospholipase 3)
- prmt6 (protein arginine methyltransferase 6)
- ptch1 (patched 1)
- ptena (phosphatase and tensin homolog A)
- ptf1a (pancreas associated transcription factor 1a)
- ranbp9 (RAN binding protein 9)
- rbpja (recombination signal binding protein for immunoglobulin kappa J region a)
- reln (reelin)
- rest (RE1-silencing transcription factor)
- rlbp1a (retinaldehyde binding protein 1a)
- rlbp1b (retinaldehyde binding protein 1b)
- rraga (Ras-related GTP binding A)
- sacs (sacsin molecular chaperone)
- sec13 (SEC13 homolog, nuclear pore and COPII coat complex component)
- sec63 (SEC63 homolog, protein translocation regulator)
- seraf (Schwann cell-specific EGF-like repeat autocrine factor)
- slc12a2l (solute carrier family 12 member 2-like)
- slc16a2 (solute carrier family 16 member 2)
- slc1a2b (solute carrier family 1 member 2b)
- slitrk2 (SLIT and NTRK-like family, member 2)
- smn1 (survival of motor neuron 1, telomeric)
- snx19a (sorting nexin 19a)
- snx5 (sorting nexin 5)
- sox10 (SRY-box transcription factor 10)
- sptbn5 (spectrin, beta, non-erythrocytic 5)
- stat3 (signal transducer and activator of transcription 3 (acute-phase response factor))
- sulf2a (sulfatase 2a)
- swap70b (switching B cell complex subunit SWAP70b)
- syne2a (spectrin repeat containing, nuclear envelope 2a)
- sypb (synaptophysin b)
- tamalin (trafficking regulator and scaffold protein tamalin)
- tfeb (transcription factor EB)
- tgif1 (TGFB-induced factor homeobox 1)
- timp2b (TIMP metallopeptidase inhibitor 2b)
- tuba8l3 (tubulin, alpha 8 like 3)
- vps11 (VPS11 core subunit of CORVET and HOPS complexes)
- vps16 (VPS16 core subunit of CORVET and HOPS complexes)
- vsx2 (visual system homeobox 2)
- wt1b (WT1 transcription factor b)
- xirp1 (xin actin binding repeat containing 1)
- ypel3 (yippee-like 3)
- znf16l (zinc finger protein 16 like)
- znf488 (zinc finger protein 488)

Phenotype: glial cell (sensu Vertebrata)
A non-neuronal cells of the nervous system. They not only provide physical support, but also respond to injury, regulate the ionic and chemical composition of the extracellular milieu. Form the myelin insulation of nervous pathways, guide neuronal migration during development, and exchange metabolites with neurons. Neuroglia have high-affinity transmitter uptake systems, voltage-dependent and transmitter-gated ion channels, and can release transmitters, but their role in signaling (as in many other functions) is unclear.
Identifier: ZFA:0009147
Synonyms: glial cells (sensu Vertebrata)
Parent terms: is a glial cell
Child terms with annotated genes: immature Schwann cell (3); macroglial cell (121); myelinating Schwann cell (16); perineuronal satellite cell (1)
